Smarcd2
Mus musculus, miEAA, miRTarBase mature

microRNAs (4):
- mmu-miR-1a-3p
- mmu-miR-206-3p
- mmu-miR-223-3p
- mmu-miR-9-5p
